microRNA set: DNA replication factor C complex (GO:0005663)
Species: Mus musculus
Database: miEAA, GO Annotations indirect mature

microRNAs (1):
mmu-miR-136-5p
